SB-358518
Homo sapiens, DSigDB

Evidence: kinase inhibitor profiling, GSK panel

Targets (1):
- GSK3A (glycogen synthase kinase 3 alpha): 14.98% of control activity at 1uM
